# negative regulation of apoptotic process involved in metanephric nephron tubule development (GO:1900218)

Organism: Mus musculus
Source: miEAA, GO Annotations indirect mature

microRNAs (8):
mmu-miR-485-5p mmu-miR-344g-3p mmu-miR-3470a mmu-miR-1962 mmu-miR-760-3p mmu-miR-129-5p mmu-miR-335-3p mmu-miR-879-5p
